# SB-239272

Organism: Homo sapiens
Source: DSigDB
Evidence: kinase inhibitor profiling, GSK panel

Targets (1):
- MAPK14 (mitogen-activated protein kinase 14): 13.51% of control activity at 1uM
